TVP23A (Homo sapiens): relations recorded in curated interaction databases

TVP23A interacts with APEX1 (BioGRID) [PMID 28986522]; LEPROTL1 (IntAct/BioGRID) [PMID 32296183]; SCAND1 (IntAct/BioGRID) [PMID 32296183]; WIPF2 (IntAct/BioGRID) [PMID 32296183]; YIPF1 (BioGRID) [PMID 33961781].